# regulation of bone remodeling

Organism: Homo sapiens
Source: Harmonizome dataset GO Biological Process Annotations 2025
Set type: biological process
Association: gene-biological process associations from curated gene annotations
Measurement: association by literature curation

Any process that modulates the frequency, rate or extent of bone remodeling, the processes of bone formation and resorption that combine to maintain skeletal integrity. (Gene Ontology, GO_0046850)

Genes (16):
- ARAP1 (ArfGAP with RhoGAP domain, ankyrin repeat and PH domain 1)
- BGLAP (bone gamma-carboxyglutamate protein)
- CSF1R (colony stimulating factor 1 receptor)
- GREM1 (gremlin 1, DAN family BMP antagonist)
- ITGB3 (integrin subunit beta 3)
- LEP (leptin)
- LEPROT (leptin receptor overlapping transcript)
- MDK (midkine)
- NF1 (neurofibromin 1)
- S1PR1 (sphingosine-1-phosphate receptor 1)
- SFRP1 (secreted frizzled related protein 1)
- SIGLEC15 (sialic acid binding Ig like lectin 15)
- SLC4A2 (solute carrier family 4 member 2)
- SRC (SRC proto-oncogene, non-receptor tyrosine kinase)
- SUCO (SUN domain containing ossification factor)
- SYT7 (synaptotagmin 7)

Link: http://amigo.geneontology.org/amigo/term/GO:0046850
